Organism: Homo sapiens
Source: Orphanet rare diseases and associated genes

Associated genes (2):
- HBB (hemoglobin subunit beta): disease-causing germline mutation(s), PMID:34334973 PMID:20022270
- HBD (hemoglobin subunit delta): disease-causing germline mutation(s), PMID:34334973 PMID:20022270

Disease: Sickle cell S-Lepore disease
Identifier: ORPHA:699822
Parent terms: is a Sickle cell disease due to hemoglobin S and a non-S/non-C hemoglobin variant
